GO term: cytosolic [4Fe-4S] assembly scaffold complex
Species: Aspergillus nidulans FGSC A4
Database: Gene Ontology annotations
Description: A heterotetrameric complex with weak ATPase activity that is capable of scaffolding a 4Fe-4S (iron-sulfur) cluster. In yeast, the subunits are Nbp35 and Cfd1. In humans, the subunits are NUBP1 and NUBP2.
Identifier: GO:1904564
Synonyms: CIA scaffold complex; Nbp35-Cfd1 ATPase complex
Parent terms: is a ATPase complex; is a iron-sulfur cluster assembly complex
Aspect: cellular component
Evidence codes: IEA electronic annotation

Genes annotated directly (1):
- nbp35 (Fe-S cluster-binding ATPase): part of, IEA
